GOCC_9PLUS0_NON_MOTILE_CILIUM
Homo sapiens, MSigDB 2026.2.Hs, GO cellular component

9+0 non-motile cilium

Exact source: GO:0097731

Members (155):
ABCA4 ANK3 ARL13A ARL13B ARL3 ARR3 ATP1A4 BBS4 BSG C1orf115 CACNA1F CCDC66 CDHR1 CEP250 CEP290 CERKL CETN1 CETN2 CETN3 CFAP410 CFAP96 CIB2 CNGA1 CNGA3 CNGB1
CNGB3 CRB1 DHRS3 DRD1 DRD5 DYNLL2 ENKD1 EXOC4 EYS FAM161A GALR2 GALR3 GNA11 GNAQ GNAT1 GNAT2 GNAT3 GNB1 GNB5 GNGT1 GRK1 GRK4 GRK7 GUCA1A GUCA1ANB-GUCA1A
GUCA1B GUCA1C GUCY2D GUCY2F HNF1A IFT122 IFT140 IFT20 IFT52 IFT57 IFT80 IFTAP IMPG1 INHA IQCB1 KIAA1549 KIFAP3 LCA5 LYAR MAGI2 MAK MAP1A MAP1B MCHR1 MERTK
MYO3B MYO7A MYRIP NAPEPLD NPFFR1 NPHP1 NPHP4 NPY2R NPY5R NXNL1 OCRL OPN1LW OPN1MW OPN1MW2 OPN1MW3 OPN1SW OPN3 OPN4 OPN5 PCARE PCDH15 PCDHB13 PCDHB15 PDC PDE6A
PDE6B PDE6C PDE6D PDE6G PDE6H PEX6 PHLPP2 PHYH PIP4K2A PKHD1 PPEF2 PRCD PROM1 PRPH2 PTGS1 RAB27A RAB37 RCVRN RD3 RGS9 RGS9BP RHO ROM1 RP1 RP1L1
RPGR RPGRIP1 RPGRIP1L SAG SAXO6 SDCCAG8 SEPTIN2 SHANK2 SLC24A1 SLC24A2 SLC24A4 SMO SPATA7 SPTBN5 SSTR3 STX3 TBCC TOPORS TSGA10IP TTC8 TTLL4 TTLL6 TULP1 TULP3 USH1C
USH1G USH2A VCAN WDR19 WHRN
